Organism: Homo sapiens
Source: Enrichr library Rummagene signatures
Set type: gene sets mined from supplementary tables of open-access papers
Resource: https://rummagene.com/

Labelled up (79):
CD200R1L, CTSS, CPA2, CD300C, BCAN, KYNU, LAIR2, RGMB, CNTN5, LAT, EZR, GFRA3, MANF, CD300LF, MDGA1, ACVRL1, PLXNB1, NTRK3, EPHB6, SIGLECL1, ROBO2, RSPO1, TNFRSF21, CSF2RA, NBL1,
MSR1, SCARF2, CTSC, LAIR1, HAGH, CD200R1, TMPRSS5, TUBGCP5, MATN3, CDH3, EFNA4, SCARB2, CRTAM, RGMA, VWC2, WFIKKN1, CPM, NCAN, SPOCK1, SMPD1, SIGLEC24P, CADM3, MICOS10-NBL1, NAAA, FLRT2,
UNC5C, CD38, CLEC10A, NTRK2, CDH6, ASAH2, GDNF, TNR, PRTG, NGF, JAM2, NMNAT1, LXN, CLEC1B, PVR, LAYN, EDA2R, SCARA5, PLXNB3, SIGLEC1, NRP2, DRAXIN, SMOC2, FRZB, CD200,
DDR1, GZMA, TNFRSF12A, PDGFRA

Gene list: PMC9684578-41598 2022 23288 MOESM1 ESM.xlsx-Table S6-Supplemental Table S6 Differences In Protein Levels Normalized Protein eXpression NPX During Follow-Up In Cases
Study: PMC9684578
